GO term: Y-form DNA binding
Species: Mus musculus
Database: Gene Ontology annotations
Description: Binding to a DNA segment shaped like a Y. This shape occurs when DNA contains a region of paired double-stranded DNA on one end and a region of unpaired DNA strands on the opposite end.
Identifier: GO:0000403
Synonyms: splayed Y-form DNA binding
Parent terms: is a DNA secondary structure binding
Aspect: molecular function
Evidence codes: IBA biological aspect of ancestor; IEA electronic annotation; ISO sequence orthology

Genes annotated directly (5):
- Rad18 (RAD18 E3 ubiquitin protein ligase): enables, ISO
- Tipin (timeless interacting protein): enables, IBA
- Wrn (Werner syndrome RecQ like helicase): enables, IEA; ISO
- Blm (Bloom syndrome, RecQ like helicase): enables, ISO
- Men1 (multiple endocrine neoplasia 1): enables, IBA; IEA; ISO
